Organism: Homo sapiens
Source: ChEA3, ARCHS4 co-expression library
Content: the 300 genes whose expression follows the factor's most closely across public RNA-seq samples

Co-expressed genes (300):
RASEF GCG SCG5 U2AF2 TTR PCSK2 LRRTM4 ISY1-RAB43 SZRD1 TM4SF4 APH1A ZBTB8B HDGF MOGS FAM120A UPF1 RAB35 ATXN7L3 NOP9 HNRNPL FAM221A ALG1L1P WDR72 WDR1 RAD23B
PCDHA4 TLN1 OLA1P3 MYH9 LRRC59 GADL1 NACC1 MTA2 WTIP ZDHHC5 MCF2L2 NFE2L1 BLTP2 SPATA6L AP4S1 INPPL1 HTN1 MSN SSTR2 FLII FAM228B WTAPP1 CHGB SLC7A14 KIR3DX1
HCAR1 CHMP4B RGPD5 PRPF19 GALR1 CENPB ZNF713 SH3BP5L ACTR2 PPP1R9B ZNF774 PRKCSH GANAB TBCK HNRNPUL1 PBX2 SEPTIN9 PKD1L2 NMTRS-TGA3-1 IGHD1-1 IGHD1-14 IGHD1-20 IGHD1-26 IGHD1-7 IGHD1OR15-1A
IGHD1OR15-1B IGHD2-21 IGHD4-11 IGHD4-17 IGHD4-23 IGHD4-4 IGHD4OR15-4A IGHD4OR15-4B IGHD5-12 IGHD5-18 IGHD5-24 IGHD5-5 IGHD5OR15-5A IGHD5OR15-5B IGHD6-13 IGHD6-19 IGHD6-25 IGHD6-6 IGHD7-27 IGHVIII-22-2 TRBD1 TRDD1 TRDD2 TRDD3 ELOCP4
TRIM60P10Y SLC14A2 ASB3 NELFB LASP1 CRYBA2 BAG6 ELOCP13 IGHD3OR15-3A IGHD3OR15-3B KRTAP5-14P CCDC122 TSPY21P GSTO2 INO80C MTND3P3 KCNV1 PPP6R1 YWHAEP2 TSPY16P DAZAP1 EIF4G1 ACBD7 RPL12 UBTF
TRIM73 EEF2 HDLBP UNC80 ZNF382 TAOK2 CA5A IGHD2OR15-2A IGHD2OR15-2B IGFL4 EFCAB12 ZNF670-ZNF695 PPP5D1P YBX1 NAA20 WFDC1 ELOCP9 ACOT11 CFAP69 AKR1B15 CDY8P SP1 IPO7 CYSTM1 ARHGEF2
TPH2 LAMP1 AKT1 CAPNS1 RNFT2 CTDNEP1 ZNF598 CSNK1G2 MTPN GPR137C XKR4 FGF13 MTND3P20 ZDHHC15 TCF23 SHISA9 EHBP1L1 EFCAB6 HNRNPUL2 EPPIN SSBP2 CDH8 TMEM259 CATSPERG EYS
ZNF793 KPNB1 TMEM236 SMG5 ZNF556 GTF2IRD2 ZNF519 GLIPR1L2 MINK1 MGAT4B TRAF7 IQGAP1 PRRC2A PATE4 PES1 YKT6 NXNL2 UBE2E1 UBE2Z GC KCNC4 CATIP KDM5C CAPS2 ZNF891
GNB1 CRYBB2P1 FAM47E LDHAL6CP MFN2 CLUH MRLN ZNF665 TRIM25 MAGI2 FLNA OR7D2 RPS6KA4 ARHGDIA ISL1 PICALM MAPKAPK2 CEP126 GCN1 ELAPOR1 CPE BEX1 TMEM212 ADGRD2 IGKV2D-36
SNRNP70 MAZ MBD2 IZUMO2 CYB5R5 SMARCD2 CFAP92 FOXL2NB TRIP12 TKT EFCAB3 ARFGEF3 GATAD2A REXO1L1P KIF6 GNAI2 PKM SNTG1 SEC61A1 NPFFR1 HNRNPUL2-BSCL2 ZSCAN30 NUCB1 TSLIG3C CCDC125
TMEM266 TRIM28 ELOCP10 ELOCP34 DRC8 FSTL4 NUGGC CALR KHNYN LMNB2 TCAF2 PKN1 PLCB3 ADAMTSL3 SPAG16 OPRD1 SCG3 ANAPC2 USP5 CCDC169 SLC22A25 CHPF2 INTU TMEM182 KLF13
CCDC30 ABCA9 FSIP2 TFE3 SCG2 TEX9 PCDHA9 GRM7 UGT2A1 SBNO2 STK33 OGFR NIBAN2 AK9 LSM14B PHOX2B SKI LHFPL5 GNGT1 DNAJC5 MORN3 PLA2G4C PTPRN2 SBF1 ZBTB7B

Transcription factor: POU6F2 (POU class 6 homeobox 2)
